Organism: Mus musculus
Source: MSigDB 2026.2.Mm, Mammalian Phenotype Ontology

Members (206):
Apoe, Gaa, Emc3, Pcm1, Matr3, Ube3a, Rnf10, Ubr1, Hsd17b1, Gria4, Isca1, Ap4e1, Atm, Qrfp, Pla2g6, Atxn3, Lrrc49, Npepps, Col1a1, Wfs1, Gjc2, Dlg4, Dpp8, Drd4, Dbn1,
Cfap119, Adcy5, Caskin1, Hilpda, Selenop, Idua, Lmo1, Htr1a, Cybb, Ehmt1, Cbr3, Camk2b, Borcs7, Dyrk1a, Kcnh7, Pstpip2, Gde1, Tg, Hexa, Vezt, Thoc6, Gprasp1, Htt, Slc6a3, C2cd5,
Ccdc198, Nrcam, Strbp, Cnr1, Ncs1, Msantd2, Tnf, Flnc, Gt(ROSA)26Sor, Phf6, Espn, Trib2, Mtm1, Gdf5, Il2ra, Hprt1, Grid2, Npy, Pitrm1, Grin2d, Magel2, Scarb1, Drd1, Otop1, Gpr88,
Drd2, Sez6, Adra1d, Kcnj11, Foxd2, Fa2h, Comt, Ddhd2, Hdgf, Gjb6, Vangl2, Hmgn1, Ciz1, Hmga2, Gtf2i, Minar2, Lep, Slc18a2, Ppp6r1, Ireb2, Serac1, Cplx2, Cdh23, Mstn, Thrb,
Ptpra, Creb1, Mecp2, Rtn4r, Gng8, Dnmt3a, Cdh4, Vdr, Nipsnap3b, Cbarp, Scube3, Susd4, Prnp, Atp7b, Hip1, Grin1, Khdrbs2, Cct7, Cx3cl1, Miga1, Alk, Cldn12, Cacna1a, Kcne1, Gabrb3,
Myg1, Tars3, Glb1, Hrh1, Gtf2ird1, Mettl5, Ghrhr, Shank3, Tnks, Acer3, Lrrc41, Ogg1, Selenon, Cystm1, Pepd, Cct3, Sstr2, Esr2, Trmt1l, Esrra, Olfm2, Crebbp, Ckmt1, Phf14, Pbx4,
Neurod2, Tyw1, Pgam5, Clcn6, Kcnn2, Galr2, Abcd1, Pcsk1n, Dixdc1, Cacng2, Bex2, Hdac4, Psip1, Adh7, Elovl5, Atp2b1, Pde10a, Crhr2, Wsb2, Bdnf, Mfsd2a, Grin2c, Aspa, Agtpbp1, Ifng,
Bicdl1, Apod, Slc6a2, Ccdc28a, Snap25, Acads, Slc12a5, Gria1, Bckdk, Disc1, Elfn1, Clpp, Tbck, Mmaa, Ndufs1, Grin2a, Bach2, Sp4, Maged1, Nlgn3, Ube3c, Coq9, Park7, Cpe, Smn1,
Plat, Esr1, Pitx3, Tpp1, Camk4, Vps35

Set: MP_DECREASED_VERTICAL_ACTIVITY
lesser than average time spent jumping or rearing
Exact source: MP:0002757
